ARHGAP35 (Rho GTPase activating protein 35)
Homo sapiens, ChEA3 tissue library, fibroblast

Content: genes co-expressed with the factor in samples of this tissue

Co-expressed genes (300):
CDC42BPB, RAPGEF1, BLTP2, NOTCH2, ARHGEF11, WNK1, ARHGAP21, GSK3B, KIRREL1, NFIX, SKI, MPRIP, ATRN, ABL1, ZBTB4, CIC, ESYT2, RAD23B, NDST1, YAP1, WDR82, SPECC1L, NFE2L1, PPP1R9B, RGP1,
MTSS2, WDTC1, SMCR8, MAP4, TNRC18, ZFYVE9, TEAD1, RPTOR, CYTH3, KDM2A, UTRN, GNB1, PIP4K2B, PACS1, MLLT1, KIF13A, AHNAK, MYOF, HUWE1, ATP2A2, ATXN7L3, RAB11FIP5, ZHX3, PAFAH1B1, ABR,
HTT, PLEKHM2, ZZEF1, TRAM2, PKD1, FAM168B, SETD7, UBE3C, CLSTN1, LRP1, TRAK1, TLN1, ADD1, PLXNA1, SPTAN1, KHNYN, SEC16A, AFF4, EXOC7, BCL9L, LAMP1, TRAPPC10, AP2B1, ATP8B2, AP2A1,
HSPG2, CEP170B, DENND5A, MAP4K4, SUPT6H, MAPKAPK2, MAST2, GNA11, GBF1, CNOT12, HDLBP, ARHGEF2, TRRAP, NUMA1, RAB11FIP3, HERC2, ZBTB7B, ZNF592, IQSEC1, NCOR2, DIRAS1, ARHGAP23, DYNC1H1, FAM20B, DLST,
ACTN4, EHBP1L1, SRCAP, MED13L, GPR107, TLN2, HNRNPUL1, FAM168A, ZSWIM8, SBF1, LASP1, ZC3H7B, TIMP2, PTPRM, RP11-1212A22.1, SNX33, STRN, SRC, PLEC, MYO9B, WASF2, LAMC1, TNS1, DNAJB2, CTIF,
FLNA, TRIP12, AP2A2, SLC7A1, CLIP2, TRIO, LAMB2, PTPN21, MYO1C, EIF4G1, PEX5, PRRC2A, ANO6, CTDSP2, TAOK2, GNAS, ABCA2, UPF1, FBN1, UBE4B, ERF, UGGT1, MXRA7, INTS1, SIK3,
MAP3K3, UBTF, RP11-958N24.1, MINK1, TRAF7, ATN1, HIRA, PI4KA, PRPF8, KMT2D, MEGF8, EP300, EVC, TCF20, ADAMTSL1, RXRA, PIEZO1, WIZ, PEAK1, MLLT6, CIZ1, UBR4, ZBTB47, PATL1, SH3PXD2B,
METRNL, SPTBN1, LLGL1, OCRL, TMEM250, XPO6, NR2C2, NIBAN2, MED12, BTBD2, MGRN1, AP3D1, CARM1, ATP11B, SPAG9, DOCK1, FARP2, SLC41A1, MAPK1, IQGAP1, HDAC5, KANK2, PIP5K1A, UBN1, MYO1E,
PKN1, ZMIZ2, SNX19, FAM120A, MTOR, SNX9, ERGIC1, POLR2A, APP, ATXN1L, ANKRD52, MEF2D, TBC1D9B, BAG6, SELENON, SMG5, ADGRA2, WDFY3, NELFB, RPS6KA2, CICP14, ZNF646, PPP1R18, SRRM2, MTCL2,
DLG4, TFE3, AHRR, DVL3, RAB35, MARF1, ABHD2, DVL1, FOXK2, TBC1D16, CHD3, UBE2Z, ARHGEF12, ZNF512B, PIP5K1C, RALGAPB, FLNC, MECP2, HDAC7, SYDE1, ADCY7, FYN, MFN2, KDM5C, THRA,
SASH1, CREBBP, LARP1, ZNF664, MAPKAP1, FOSL2, CENPB, C15orf62, ZDHHC5, PKD1P6, PRRC2B, GNAI2, PLXNB2, MARK4, CUEDC1, ZBTB22, VGLL3, NCKAP1, BAHD1, PLXND1, CCNY, INPPL1, AMOTL1, PKD1P1, APLP2,
HIPK1, FKBP8, POLR1A, ZFP91, BACE1, PABPC4, FN1, MRC2, SCAF1, CACNA1C, TEF, TBC1D2B, LRP10, MYH9, ZNF777, MICALL1, NBR1, GATAD2A, XPO7, REXO1, EEF2, PTPRS, CTSZ, GLYR1, ATXN2L
